Crizotinib
Homo sapiens, DSigDB

Evidence: approved drug, ChEMBL activity

Targets (1):
- ALK (ALK receptor tyrosine kinase)
